Organism: Homo sapiens
Source: TFLink, small-scale evidence

Targets (3):
- CYP2D6 (cytochrome P450 family 2 subfamily D member 6 (gene/pseudogene)): chromatin immunoprecipitation assay, inferred by curator [GTRD, TRRUST]; PMID 29087512, 27924024, 11752221
- AFP (alpha fetoprotein): chromatin immunoprecipitation assay, inferred by curator [GTRD, ReMap, TRRUST]; PMID 9792724, 29087512, 29126285, 27924024
- AKR1C4 (aldo-keto reductase family 1 member C4): chromatin immunoprecipitation assay, electrophoretic mobility shift assay, inferred by curator [GTRD, HTRI, TFactS_via_DoRothea, TFe_via_DoRothEA, TRRUST]; PMID 22458515, 11284743, 22761861, 12220531, 27924024, 29087512 and 1 more

Transcription factor: HNF4G (hepatocyte nuclear factor 4 gamma)
